Organism: Homo sapiens
Source: ChEA3 tissue library, other lower GI
Content: genes co-expressed with the factor in samples of this tissue

Co-expressed genes (300):
ZNF644 SNX13 MED13 RLIM PPIP5K2 MIB1 RO60 RIF1 ZZZ3 DCP2 ZNF484 ATP7A LNPEP XPO4 ZBTB41 RC3H1 RICTOR TBL1XR1 AQR CHD1 CLOCK BRWD1 LTN1 NHLRC2 ATF7IP
SKIC3 ZBTB44 ZNF678 STAG1 CHML USP37 N4BP2 ARL5A RLF PTPN4 ACAP2 PIK3C2A NPAT UBE3A STAG2 MKLN1 SP3 MRPS30 TMEM106B PIK3CA TOGARAM1 ZYG11B PTAR1 SMAD5 TRIP11
ZNF451 FBXL4 LIN7C CAND1 PHC3 IPO11 SP4 ARID2 WDR36 OSBPL8 BRWD3 SMCHD1 SPRED1 LRP6 ZFX BRAF AKAP11 PDS5A QSER1 MATR3 FER UBR3 SENP6 EPC2 DIS3
ZNF594 PGAP1 DCUN1D1 DZIP3 PTBP2 ZNF518B LATS1 HCFC2 REST ZNF780B ARHGAP5 UBA6 SMARCAD1 PCNX4 ARL5B HACE1 PHF20L1 ZNF638 SMAD4 TRIM33 LIN54 SPAST ZBTB37 ATP11C TRPM7
ATAD2B RB1CC1 TOPBP1 MARCHF7 PIAS2 BLTP3B KLHL11 UBR1 RNF169 PHIP DMXL1 ZNF81 NEDD1 FRS2 ZNF800 ZNF12 JMJD1C WAPL ATF2 ATRX NCBP1 CAPN7 RNF138 MON2 ZMYM2
ZFR TRIM23 BMPR1A RBM27 DICER1 ZNF441 ZNF207 POU2F1 ZDHHC21 PRDM5 SAMTOR ZNF17 FBXO30 FNIP1 PHF3 SCAF11 USP33 EVI5 MLH3 VCPIP1 CCDC88A LNPK ICE2 G3BP1 G2E3
HECTD2 MAP3K2 GTF3C3 RAB3GAP2 DNAJB14 HECTD1 PCM1 CASD1 ZNF254 WASHC4 ZBTB11 RBL1 RAPGEF6 KLHL28 TENT2 ZDBF2 RP11-536C10.3 VMA21 ZBED6 NIPBL ZMYM1 KLHL15 CACUL1 PIK3C3 TASOR
GPBP1 ZNF510 MANEA CEP85L ZNF260 ZNF354C TOP2B GMPS NAA25 MAP3K7 USP45 ASF1A PYGO1 RASA1 SMARCA5 ZNF227 ITCH HNRNPLL SLC35F5 BMPR2 RBM26 RANBP2 CEP120 TNPO1 TPP2
ERBIN SCFD1 APPL1 BCLAF1 EXOC5 FANCM PUS7L ZNF654 VPS54 CDK17 MED23 RNGTT AFF4 NUP58 ZFAND4 CRBN TPR AHCTF1 NLGN1 MRPL42 TET2 ATM TAS2R15P RBM12B DENND4C
ALG10B SOS1 FOXN2 DOP1A ZNF24 SCYL2 MGA CLASP2 MORC3 HAUS6 AEBP2 OTULIN TAS2R19 KLHL7 ARHGAP12 ERCC6L2 NRIP1 RBM12 STRN TAS2R31 SLC30A7 HBS1L ZFYVE16 ZNF184 HLTF
FGD6 CNOT6L ZC3H11A DYRK1A TAS2R14 DNA2 DCLRE1A EIF2AK2 MINDY3 TRAPPC11 NMD3 CCNT1 ZNF292 DENND4A GPR180 ZNF780A TMEM184C TAF2 SBNO1 MARCHF1 KANSL1L FASTKD2 ICE1 JAK2 GNPDA2
PPP6R3 ERCC6 CAMSAP2 APLF HYCC1 SUV39H2 TMEM168 LRRC40 WDR41 PRKD3 RALGAPA1 KLF12 CPSF6 GPAM SMC6 KATNAL1 MALT1 TAS2R64P CDC27 NF1 ZFP1 ZFP62 ZFYVE9 ZNF286A CRYBG3

Transcription factor: ZNF148 (zinc finger protein 148)
